# antimicrobial humoral response

Organism: Homo sapiens
Source: Harmonizome dataset GO Biological Process Annotations 2015
Set type: biological process

An immune response against microbes mediated through a body fluid. Examples of this process are seen in the antimicrobial humoral response of Drosophila melanogaster and Mus musculus. (Gene Ontology, GO_0019730)

Genes (24):
BCL3, BPIFA1, CAMP, DEFA3, DEFA4, DEFA5, DEFA6, DEFB1, DMBT1, FGA, FGB, H2BC11, H2BC12, H2BC21, HLA-E, IL36RN, JCHAIN, LOC102724334, LTF, PLA2G1B, RNASE3, RNASE7, RPL39, SPON2

Link: http://amigo.geneontology.org/amigo/term/GO:0019730
